# Heymann Nephritis

Organism: Homo sapiens
Source: DisGeNET, curated associations
Class: Disease or Syndrome

Associated genes (6):
- ALB (albumin): score 0.30; CTD; 6 papers
- APOA1 (apolipoprotein A1): score 0.30; CTD; 1 papers
- C3 (complement C3): score 0.30; CTD; 1 papers
- GAA (alpha glucosidase): score 0.30; CTD; 1 papers
- HLA-DQA1 (major histocompatibility complex, class II, DQ alpha 1): score 0.30; CTD; 1 papers
- HLA-DRB1 (major histocompatibility complex, class II, DR beta 1): score 0.30; CTD; 1 papers

UMLS: C1704378
